GO term: MAP kinase kinase kinase activity
Species: Schizosaccharomyces pombe
Database: Gene Ontology annotations
Description: Catalysis of the phosphorylation and activation of a MAP kinase kinase; each MAP kinase kinase can be phosphorylated by any of several MAP kinase kinase kinases.
Identifier: GO:0004709
Synonyms: MAPK/ERK kinase kinase activity; MEKK activity
Parent terms: is a protein serine/threonine kinase activity
Aspect: molecular function
Evidence codes: EXP inferred from experiment; IDA direct assay; IEA electronic annotation; IMP mutant phenotype

Genes annotated directly (4):
- wis4 (MAP kinase kinase kinase Wis4): enables, IDA (has input wis1) PMID:9718372; IEA
- byr2 (MAP kinase kinase kinase Byr2): enables, IMP (has input byr1; part of pheromone response MAPK cascade) PMID:8443406; EXP (has input byr1; part of pheromone response MAPK cascade) PMID:9315645; IEA
- mkh1 (MEK kinase (MEKK) Mkh1): enables, IMP (has input pek1; part of cell integrity MAPK cascade) PMID:10365961; IEA
- win1 (MAP kinase kinase kinase Win1): enables, IDA (happens during cellular hyperosmotic salinity response; has input wis1; part of stress-activated MAPK cascade) PMID:9693384; IEA
